# GO0045947 negative regulation of translational initiation

Organism: Homo sapiens
Source: miEAA, miRWalk GO mature

microRNAs (35):
- hsa-let-7a-5p
- hsa-let-7b-5p
- hsa-let-7e-5p
- hsa-miR-101-3p
- hsa-miR-107
- hsa-miR-124-3p
- hsa-miR-125a-5p
- hsa-miR-125b-5p
- hsa-miR-129-5p
- hsa-miR-155-5p
- hsa-miR-16-5p
- hsa-miR-186-5p
- hsa-miR-18a-5p
- hsa-miR-192-5p
- hsa-miR-196a-5p
- hsa-miR-197-3p
- hsa-miR-19b-3p
- hsa-miR-21-5p
- hsa-miR-215-5p
- hsa-miR-221-3p
- hsa-miR-222-3p
- hsa-miR-29a-3p
- hsa-miR-302b-5p
- hsa-miR-30a-3p
- hsa-miR-30a-5p
- hsa-miR-30d-5p
- hsa-miR-323a-3p
- hsa-miR-375-3p
- hsa-miR-376a-3p
- hsa-miR-652-3p
- hsa-miR-671-5p
- hsa-miR-7-5p
- hsa-miR-760
- hsa-miR-877-3p
- hsa-miR-99a-5p
